Disease: mitochondrial complex IV deficiency nuclear type 21
Species: Xenopus tropicalis
Database: Alliance of Genome Resources disease annotations
Description: A COX deficiency, benign infantile mitochondrial myopathy that has material basis in homozygous mutation in the NDUFA4 gene on chromosome 7p21.3.
Identifier: DOID:0070506
Synonyms: MC4DN21; NDUFA4-RELATED CONDITION
Parent terms: is a autosomal recessive disease; is a COX deficiency, benign infantile mitochondrial myopathy
Evidence codes: IEA electronic annotation

Associated genes (1):
- coxfa4 (cytochrome c oxidase associated subunit FA4): implicated via orthology, IEA based on COXFA4 (Hsa)
